apicolateral plasma membrane
Rattus norvegicus, Gene Ontology annotations

The apical end of the lateral plasma membrane of epithelial cells.

Identifier: GO:0016327
Synonyms: apical lateral plasma membrane
Parent terms: is a plasma membrane region
Aspect: cellular component
Evidence codes: IBA biological aspect of ancestor; IDA direct assay; IEA electronic annotation; ISO sequence orthology; ISS sequence or structural similarity

Genes annotated directly (8):
- Cldn4 (claudin 4): located in, IDA PMID:15068973; IEA; ISO
- Cxadr (CXADR cell adhesion molecule): located in, ISS; ISO
- Jup (junction plakoglobin): located in, IDA PMID:10335358
- Mtcl1 (microtubule crosslinking factor 1): is active in, IBA | located in, ISO
- Palm (paralemmin): located in, IDA PMID:16847661; IEA
- Rasgrf1 (RAS protein-specific guanine nucleotide-releasing factor 1): located in, IDA PMID:9232829
- Slc28a2 (solute carrier family 28 member 2): located in, ISS; IEA; ISO
- Thbd (thrombomodulin): located in, IDA PMID:9272431

Genes annotated directly: located in, ISO (13):
Cdh2 Cldn6 Cldn7 Cldn8 Crb2 Ctnnb1 Ctnnd1 Krt8 Mpdz Ocln Prickle2 Tjp1 Zg16b

Genes annotated directly: located in, IEA; ISO (6):
- Cldn3 (claudin 3)
- Cldn5 (claudin 5)
- Eppk1 (epiplakin 1)
- Fzd6 (frizzled class receptor 6)
- Krt19 (keratin 19)
- Tmem114 (transmembrane protein 114)
